Multiple benign circumferential skin creases on limbs ORPHA:2505
Homo sapiens, Enrichr library Orphanet Augmented 2021

Set type: genes associated with a disease
Resource: http://www.orphadata.org/

Genes (102):
- VBP1 (VHL binding protein 1)
- ACOT7 (acyl-CoA thioesterase 7)
- RNPS1 (RNA binding protein with serine rich domain 1)
- XRCC5 (X-ray repair cross complementing 5)
- UBE2L3 (ubiquitin conjugating enzyme E2 L3)
- PGBD1 (piggyBac transposable element derived 1)
- PARP1 (poly(ADP-ribose) polymerase 1)
- YWHAE (tyrosine 3-monooxygenase/tryptophan 5-monooxygenase activation protein epsilon)
- SNU13 (small nuclear ribonucleoprotein 13)
- NREP (neuronal regeneration related protein)
- USP11 (ubiquitin specific peptidase 11)
- IPO5 (importin 5)
- FEN1 (flap structure-specific endonuclease 1)
- AP2B1 (adaptor related protein complex 2 subunit beta 1)
- CKAP2 (cytoskeleton associated protein 2)
- RBMX (RNA binding motif protein X-linked)
- SUMO2 (small ubiquitin like modifier 2)
- EIF3L (eukaryotic translation initiation factor 3 subunit L)
- KHDRBS1 (KH RNA binding domain containing, signal transduction associated 1)
- PPIL1 (peptidylprolyl isomerase like 1)
- PRPS1 (phosphoribosyl pyrophosphate synthetase 1)
- TUBA1B (tubulin alpha 1b)
- ELAVL1 (ELAV like RNA binding protein 1)
- CKAP5 (cytoskeleton associated protein 5)
- MLLT11 (MLLT11 transcription factor 7 cofactor)
- IPO9 (importin 9)
- DCAF7 (DDB1 and CUL4 associated factor 7)
- WASF1 (WASP family member 1)
- ATXN10 (ataxin 10)
- MCM6 (minichromosome maintenance complex component 6)
- MEX3B (mex-3 RNA binding family member B)
- BLMH (bleomycin hydrolase)
- C4orf46 (chromosome 4 open reading frame 46)
- UBA2 (ubiquitin like modifier activating enzyme 2)
- CIAPIN1 (cytokine induced apoptosis inhibitor 1)
- MAPRE1 (microtubule associated protein RP/EB family member 1)
- HNRNPA1 (heterogeneous nuclear ribonucleoprotein A1)
- YWHAH (tyrosine 3-monooxygenase/tryptophan 5-monooxygenase activation protein eta)
- TMSB15A (thymosin beta 15A)
- HNRNPK (heterogeneous nuclear ribonucleoprotein K)
- CRKL (CRK like proto-oncogene, adaptor protein)
- DNAJC9 (DnaJ heat shock protein family (Hsp40) member C9)
- HMG20A (high mobility group 20A)
- ANP32E (acidic nuclear phosphoprotein 32 family member E)
- LDHB (lactate dehydrogenase B)
- TUBB (tubulin beta class I)
- SUPT16H (SPT16 homolog, facilitates chromatin remodeling subunit)
- MAD2L2 (mitotic arrest deficient 2 like 2)
- HNRNPR (heterogeneous nuclear ribonucleoprotein R)
- YWHAQ (tyrosine 3-monooxygenase/tryptophan 5-monooxygenase activation protein theta)
- TPGS2 (tubulin polyglutamylase complex subunit 2)
- NONO (non-POU domain containing octamer binding)
- CENPO (centromere protein O)
- ZC4H2 (zinc finger C4H2-type containing)
- MAPRE2 (microtubule associated protein RP/EB family member 2)
- HSP90AB1 (heat shock protein 90 alpha family class B member 1)
- WBP11 (WW domain binding protein 11)
- RAN (RAN, member RAS oncogene family)
- AASDHPPT (aminoadipate-semialdehyde dehydrogenase-phosphopantetheinyl transferase)
- PDXP (pyridoxal phosphatase)
- PURG (purine rich element binding protein G)
- DLL3 (delta like canonical Notch ligand 3)
- ILF2 (interleukin enhancer binding factor 2)
- HDAC2 (histone deacetylase 2)
- NAP1L1 (nucleosome assembly protein 1 like 1)
- SAE1 (SUMO1 activating enzyme subunit 1)
- USP22 (ubiquitin specific peptidase 22)
- STMN1 (stathmin 1)
- RBBP4 (RB binding protein 4, chromatin remodeling factor)
- CS (citrate synthase)
- TMEFF1 (transmembrane protein with EGF like and two follistatin like domains 1)
- MORF4L1 (mortality factor 4 like 1)
- H2AZ2 (H2A.Z variant histone 2)
- MIEF1 (mitochondrial elongation factor 1)
- PSMB2 (proteasome 20S subunit beta 2)
- TUBB2B (tubulin beta 2B class IIb)
- NUP93 (nucleoporin 93)
- CHST10 (carbohydrate sulfotransferase 10)
- FADS2 (fatty acid desaturase 2)
- NUTF2 (nuclear transport factor 2)
- KDM1A (lysine demethylase 1A)
- DNAJC8 (DnaJ heat shock protein family (Hsp40) member C8)
- PSMD1 (proteasome 26S subunit, non-ATPase 1)
- PPP2R5D (protein phosphatase 2 regulatory subunit B'delta)
- RPA1 (replication protein A1)
- YTHDF2 (YTH N6-methyladenosine RNA binding protein F2)
- SV2A (synaptic vesicle glycoprotein 2A)
- SERBP1 (SERPINE1 mRNA binding protein 1)
- SLC35B4 (solute carrier family 35 member B4)
- COPS8 (COP9 signalosome subunit 8)
- PFAS (phosphoribosylformylglycinamidine synthase)
- CALM3 (calmodulin 3)
- UBE2N (ubiquitin conjugating enzyme E2 N)
- PGAM1 (phosphoglycerate mutase 1)
- ILF3 (interleukin enhancer binding factor 3)
- NUDT21 (nudix hydrolase 21)
- STRAP (serine/threonine kinase receptor associated protein)
- C18orf54 (chromosome 18 open reading frame 54)
- GNB1 (G protein subunit beta 1)
- RANBP1 (RAN binding protein 1)
- WDCP (WD repeat and coiled coil containing)
- CCT8 (chaperonin containing TCP1 subunit 8)
